Gene list: klrd1
Organism: Homo sapiens
Source: Harmonizome dataset GeneRIF Biological Term Annotations
Set type: biological term
Association: gene-biological term associations from literature-supported statements describing functions of genes
Measurement: association by literature curation
killer cell lectin-like receptor subfamily D, member 1. Natural killer (NK) cells are a distinct lineage of lymphocytes that mediate cytotoxic activity and secrete cytokines upon immune stimulation. Several genes of the C-type lectin superfamily, including members of the NKG2 family, are expressed by NK cells and may be involved in the regulation of NK cell function. KLRD1 (CD94) is an antigen preferentially expressed on NK cells and is classified as a type II membrane protein because it has an external C terminus. Three transcript variants encoding two different isoforms have been found for this gene. [provided by RefSeq, Jul 2008] (NCBI Entrez Gene Database, 3824)

Genes (2):
- KLRC3 (killer cell lectin like receptor C3)
- KLRD1 (killer cell lectin like receptor D1)
